# TG(18:0/20:4(8Z,11Z,14Z,17Z)/18:1(11Z))

Organism: Homo sapiens
Source: Harmonizome dataset HMDB Metabolites of Enzymes
Set type: metabolite
Association: protein-metabolite associations by manual literature curation
Measurement: association by literature curation

Genes (34):
APOA1, APOA4, APOA5, APOB, APOC3, APOE, CD36, CEL, CES1, CETP, CPT1A, CPT1B, CPT2, DGAT1, DGAT2, LIPA, LIPC, LIPE, LIPF, LIPG, LPL, MGLL, MOGAT1, MOGAT2, MOGAT3,
MTTP, P4HB, PLB1, PNLIP, PNLIPRP1, PNLIPRP2, PNPLA3, PNPLA4, SLC27A1

Link: http://www.hmdb.ca/metabolites/HMDB45349
